Organism: Rattus norvegicus
Source: Rat Genome Database disease ontology annotations
Evidence codes: ISO sequence orthology

Genes annotated directly (1):
- Nit1 (nitrilase 1): ISO from ClinVar; ISO from OMIM

Disease: brain small vessel disease 4
A brain small vessel disease characterized by schemic and/or hemorrhagic events in the brain that result in neurologic symptoms and deficits, progressive movement disorders, gait abnormalities, dysarthria, and cognitive decline that has material basis in homozygous or compound heterozygous mutation in the NIT1 gene on chromosome 1q23.
Identifier: DOID:0061234
Synonyms: BSVD4
Parent terms: is a autosomal recessive disease; is a brain small vessel disease
